MAGED4B (Homo sapiens): relations recorded in curated interaction databases

MAGED4B interacts with AP2M1 (IntAct/BioGRID) [PMID 26186194, 28514442, 33961781]; ARHGAP36 (IntAct/BioGRID) [PMID 28514442, 33961781]; ARMC5 (BioGRID) [PMID 35687106]; CEND1 (IntAct/BioGRID) [PMID 32296183]; CHM (IntAct) [PMID 19615732]; CLEC16A (BioGRID) [PMID 36538041]; DUSP16 (BioGRID) [PMID 33961781]; EGLN3 (BioGRID) [PMID 26972000]; EID3 (IntAct/BioGRID) [PMID 21364888]; FAM86C1P (IntAct/BioGRID) [PMID 32296183]; HASPIN (BioGRID) [PMID 33961781]; INCA1 (IntAct/BioGRID) [PMID 32296183]; LCN2 (IntAct/BioGRID) [PMID 32296183]; MAPK8IP2 (IntAct/BioGRID) [PMID 21900206]; MYO10 (BioGRID) [PMID 36861887]; NSMCE3 (BioGRID) [PMID 33961781]; NSMCE4A (IntAct/BioGRID) [PMID 21364888]; PHYHIP (IntAct/BioGRID/HPRD) [PMID 16169070]; PJA1 (IntAct/BioGRID) [PMID 28514442, 33961781]; PPP1R15A (IntAct) [PMID 29109149]; PTGES3 (BioGRID) [PMID 33961781, 35271311]; RABGGTB (BioGRID) [PMID 26186194]; RAE1 (BioGRID) [PMID 19615732]; RNASEH1 (BioGRID) [PMID 33961781]; SMYD3 (BioGRID) [PMID 26186194].
MAGED4B interacts with SPSB4 (BioGRID) [PMID 33961781]; TRIM27 (IntAct/BioGRID) [PMID 20864041, 35986882]; TSPYL6 (BioGRID) [PMID 33961781]; USP9X (BioGRID) [PMID 22544753]; WDR5B (BioGRID) [PMID 33961781].